# autosomal recessive spinocerebellar ataxia 34

Organism: Danio rerio
Source: Alliance of Genome Resources disease annotations
Evidence codes: IEA electronic annotation

An autosomal recessive cerebellar ataxia that has material basis in homozygous mutation in the CA8 gene on chromosome 8q12.1.

Associated genes (1):
- ca8 (carbonic anhydrase 8 (inactive)): implicated via orthology, IEA based on CA8 (Hsa), Ca8 (Mmu)

Identifier: DOID:0070558
Synonyms: CAMRQ3; CAMRQ syndrome 3; cerebellar ataxia and mental retardation with or without quadrupedal locomotion 3; cerebellar ataxia, impaired intellectual development, and dysequilibrium syndrome 3; CEREBELLAR ATAXIA, INTELLECTUAL DISABILITY, AND DYSEQUILIBRIUM SYNDROME 3; cerebellar ataxia, mental retardation, and disequilibrium syndrome 3
Parent terms: is a autosomal recessive cerebellar ataxia; is a cerebellar ataxia, impaired intellectual development, and dysequilibrium syndrome
